Newcastle disease virus (STRAIN B1-HITCHNER/47): curated Gene Ontology annotations
Source: UniProt-GOA
Evidence codes: ISS sequence or structural similarity

exo-alpha-sialidase activity (molecular function, GO:0004308)
- HN (Hemagglutinin-neuraminidase): enables, ISS

host cell plasma membrane (cellular component, GO:0020002)
- HN: located in, ISS

virion membrane (cellular component, GO:0055036)
- HN: located in, ISS
